semaphorin-plexin signaling pathway involved in bone trabecula morphogenesis
Homo sapiens, miEAA, miRPathDB GO Biological process mature

microRNAs (1):
- hsa-miR-214-3p
